microcytic anemia
Homo sapiens, DISEASES (Jensen lab), knowledge channel; confidence from 1 to 5

An anemia that is characterized by a low normal mean corpuscular volume (MCV) (less than 80 fL) and is defined by the presence of small, often hypochromic, red blood cells in a peripheral blood smear.

Identifier: DOID:11252
Synonyms: Anemia, Hypochromic Microcytic, with Defect in Iron Metabolism; IRIDA; Iron-Handling Disorder, Hereditary; Iron-Refractory Iron Deficiency Anemia; Pseudo-Iron-Deficiency Anemia; TMPRSS6-RELATED CONDITION
Parent terms: is a anemia
Child terms with annotated genes: hypochromic microcytic anemia (1); thalassemia (6); hemolytic disease of the fetus (1); sideroblastic anemia (4)

Genes annotated directly: confidence 5, MedlinePlus (7):
- TRNT1 (tRNA nucleotidyl transferase 1)
- ABCB7 (ATP binding cassette subfamily B member 7)
- ALAS2 (5'-aminolevulinate synthase 2)
- HBA2 (hemoglobin subunit alpha 2)
- ATRX (ATRX chromatin remodeler)
- HBB (hemoglobin subunit beta)
- HBA1 (hemoglobin subunit alpha 1)

Further genes annotated to more specific terms (3):
GATA1, LBR, SLC40A1
